microRNA set: negative regulation of cell volume (GO:0045794)
Species: Mus musculus
Database: miEAA, GO Annotations indirect mature

microRNAs (24):
- mmu-miR-1195
- mmu-miR-1199-5p
- mmu-miR-129-5p
- mmu-miR-139-5p
- mmu-miR-151-3p
- mmu-miR-1896
- mmu-miR-190a-5p
- mmu-miR-1a-3p
- mmu-miR-206-3p
- mmu-miR-216b-5p
- mmu-miR-24-3p
- mmu-miR-298-5p
- mmu-miR-3079-3p
- mmu-miR-3089-5p
- mmu-miR-3105-5p
- mmu-miR-34b-5p
- mmu-miR-3960
- mmu-miR-3969
- mmu-miR-3971
- mmu-miR-411-5p
- mmu-miR-488-3p
- mmu-miR-5133
- mmu-miR-5135
- mmu-miR-541-5p
